# amplitude of sinusoidal movement decreased

Organism: Caenorhabditis elegans
Source: WormBase phenotype annotations

Animals exhibit a decrease in the extent of a vibratory movement (as a worm bend) measured from the mean position to an extreme position compared to control.

Genes whose perturbation gives this phenotype (38):
- 21ur-11728 (ncRNA): (allele) WBPaper00043908
- C38D9.2 (RING-type domain-containing protein): (allele) WBPaper00043908
- dat-1 (Sodium-dependent dopamine transporter): (allele) WBPaper00043908
- del-1 (Amiloride-sensitive sodium channel subunit alpha;Degenerin del-1): (allele) WBPaper00043908
- dpy-20 (Protein dumpy-20): (allele) WBPaper00043908
- egl-24: (allele) WBPaper00043908
- egl-37: (allele) WBPaper00043908
- egl-42: (allele) WBPaper00043908
- egl-44 (TEA domain-containing protein;Transcription enhancer factor-like protein egl-44): (allele) WBPaper00043908
- egl-6 (G-protein coupled receptors family 1 profile domain-containing protein): (allele) WBPaper00043908
- flp-20 (FMRF-Like Peptide): (allele) WBPaper00043908
- flp-25 (FMRF-Like Peptide): (allele) WBPaper00043908
- gar-2 (G-protein coupled receptors family 1 profile domain-containing protein;Muscarinic acetylcholine receptor gar-2): (allele) WBPaper00043908
- M01A10.7 (ncRNA): (allele) WBPaper00043908
- mod-5 (Transporter): (allele) WBPaper00043908
- nlp-14 (Neuropeptide-Like Protein): (allele) WBPaper00043908
- nlp-2 (Neuropeptide-Like Protein): (allele) WBPaper00043908
- npr-25 (G-protein coupled receptors family 1 profile domain-containing protein): (RNAi) WBPaper00006132
- npr-3 (Neuropeptide receptor 3): (RNAi) WBPaper00006132
- npr-8 (G-protein coupled receptors family 1 profile domain-containing protein;putative G-protein coupled receptor npr-8): (allele) WBPaper00043908
- npr-9 (Galanin-like G-protein coupled receptor npr-9): (allele) WBPaper00043908
- ocr-4 (Ion transport domain-containing protein): (allele) WBPaper00043908
- pcdr-1 (Melatonin receptor pdcr-1): (RNAi) WBPaper00006132
- pezo-1 (Piezo-type mechanosensitive ion channel component 1): (allele) WBPaper00066270
- rab-3 (Ras-related protein Rab-3): (allele) WBPaper00027711
- syd-9 (Zinc finger protein syd-9): (allele) WBPaper00027711
- T01B6.1 (uncharacterized protein): (allele) WBPaper00043908
- T14B1.1 (DUF4116 domain-containing protein): (allele) WBPaper00043908
- tom-1 (Lethal giant larvae homologue 2 domain-containing protein;V-SNARE coiled-coil homology domain-containing protein): (allele) WBPaper00043908
- trp-1 (Transient receptor ion channel domain-containing protein;Transient-receptor-potential-like protein): (allele) WBPaper00043908
- trp-2 (Transient receptor ion channel domain-containing protein): (allele) WBPaper00043908
- trpa-2 (Ion_trans domain-containing protein): (allele) WBPaper00043908
- tyra-2 (Tyramine receptor tyra-2): (allele) WBPaper00043908
- unc-16 (JNK-interacting protein): (allele) WBPaper00043908
- unc-31 (Calcium-dependent secretion activator): (allele) WBPaper00043908
- unc-7 (Innexin;Innexin unc-7): (allele) WBPaper00054278
- unc-9 (Innexin;Innexin unc-9): (allele) WBPaper00054278
- unc-98 (Zinc finger protein unc-98): (allele) WBPaper00043908

Identifier: WBPhenotype:0001309
Synonyms: amplitude of body bends decreased; flat locomotion path; flattened locomotion path
Parent terms: is a amplitude of sinusoidal movement variant
